# microtubule nucleation by microtubule organizing center

Organism: Bos taurus
Source: Gene Ontology annotations
Aspect: biological process
Evidence codes: ISS sequence or structural similarity

The 'de novo' formation of a microtubule, mediated by the microtubule organizing center.

Genes annotated directly (1):
- TPPP (tubulin polymerization promoting protein): involved in, ISS

Further genes annotated to more specific terms (2):
MZT1 SEH1L

Identifier: GO:0051418
Synonyms: microtubule nucleation by microtubule organising centre; microtubule nucleation by MTOC; microtubule organizing center-mediated microtubule nucleation; MTOC-mediated microtubule nucleation
Parent terms: is a microtubule nucleation
Child terms with annotated genes: microtubule nucleation by interphase microtubule organizing center (1); centrosome-templated microtubule nucleation (1)
